Organism: Candida albicans SC5314
Source: Gene Ontology annotations
Aspect: biological process
Evidence codes: IGI genetic interaction; IMP mutant phenotype

Genes annotated directly (19):
- HRR25 (serine/threonine protein kinase): acts upstream of or within, IMP PMID:36879823
- HIR1 (Hir1p): acts upstream of or within, IMP PMID:36855815
- CAALFM_C302260CA (cyclin-dependent serine/threonine protein kinase): acts upstream of or within, IMP PMID:36879823
- HAP5 (Hap5p): acts upstream of or within, IMP PMID:22365851
- HIR2: acts upstream of or within, IMP PMID:36855815
- NUS1: acts upstream of or within, IMP PMID:38874344
- HIR3: acts upstream of or within, IMP PMID:36855815
- HGC1 (cyclin): acts upstream of or within, IMP PMID:36879823
- SSU81 (osmosensor): acts upstream of or within, IMP PMID:19542310
- YAK1 (serine/threonine protein kinase): acts upstream of or within, IMP PMID:38276029; IMP PMID:38015416
- ENT2: acts upstream of or within, IMP PMID:36809010
- PKC1 (protein kinase C): acts upstream of or within, IMP PMID:36879823
- CAALFM_C210700CA (uncharacterized protein): acts upstream of or within, IMP PMID:36879823
- MOB2 (Mob2p): acts upstream of or within, IMP PMID:36879823
- HPC2 (Hpc2p): acts upstream of or within, IMP PMID:36855815
- CBK1 (serine/threonine protein kinase): acts upstream of or within, IMP PMID:36879823
- RER2 (ditrans,polycis-polyprenyl diphosphate synthase): acts upstream of or within, IMP PMID:38874344
- CAALFM_C108390CA (uncharacterized protein): acts upstream of or within, IMP PMID:38276029
- POM1: acts upstream of or within, IGI with CGD:CAL0000193813 PMID:38015416

Further genes annotated to more specific terms (92):
- ACE2 (DNA-binding transcription factor)
- AFT2 (Aft2p)
- AHR1 (Zn(II)2Cys6 transcription factor AHR1)
- ASH1 (DNA-binding transcription repressor)
- BCR1 (transcription factor BCR1)
- BMH1 (14-3-3 family protein)
- BRG1 (GATA-type transcription factor BRG1)
- CAALFM_C105980WA (1-phosphatidylinositol 4-kinase)
- CAALFM_C205640WA (uncharacterized protein)
- CCN1 (Ccn1p)
- CDC24 (Rho family guanine nucleotide exchange factor)
- CDC42 (Rho family GTPase)
- CDC5 (polo kinase)
- CEK1 (mitogen-activated serine/threonine-protein kinase)
- CHK1 (Chk1p)
- CLA4 (serine/threonine protein kinase)
- CPH1 (homeodomain family transcription factor)
- CPH2 (Cph2p)
- CRK1 (cyclin-dependent serine/threonine protein kinase)
- CRZ1 (DNA-binding transcription factor)
- CSH3 (Csh3p)
- CST20 (mitogen-activated protein kinase kinase kinase kinase)
- CTA4 (oleate-activated transcription factor)
- CYR1 (adenylate cyclase)
- DEF1 (Def1p)
- ECM22 (Ecm22p)
- EFG1 (KilA-N domain-containing central transcriptional regulator EFG1)
- FGR15 (Fgr15p)
- FLO8 (Flo8p)
- GCN2 (serine/threonine-protein kinase)
- GCN4 (amino acid starvation-responsive transcription factor)
- GLE1 (nucleoporin)
- GPA2 (guanine nucleotide-binding protein subunit alpha)
- GPR1 (Gpr1p)
- GRF10 (Grf10p)
- GST2 (glutathione S-transferase GST2)
- HDA1 (histone deacetylase)
- HMO1 (Hmo1p)
- HMS1 (Hms1p)
- HST7 (mitogen-activated protein kinase kinase)
- INO80
- ISW2 (DNA translocase)
- LYS14 (Lys14p)
- MAC1 (Mac1p)
- MCM1 (transcription factor)
- MDS3 (Mds3p)
- MKC1 (mitogen-activated serine/threonine-protein kinase)
- MSB2 (Msb2p)
- MSS11 (Mss11p)
- NDT80 (transcription factor)
- NGS1 (Ngs1p)
- NIK1 (Nik1p)
- OFI1 (Ofi1p)
- PDE1 (3',5'-cyclic-nucleotide phosphodiesterase PDE1)
- RAD53 (serine/threonine/tyrosine protein kinase)
- RAS1 (Ras family GTPase)
- RHA1
- RIM101 (alkaline-responsive transcriptional regulator)
- RIM20 (Rim20p)
- RIM8 (Rim8p)
- ROB1 (Zn(II)2Cys6 transcription factor ROB1)
- SCH9 (serine/threonine protein kinase)
- SEF1 (Sef1p)
- SFL2 (Sfl2p)
- SIT4 (type 2A-related serine/threonine-protein phosphatase)
- SKN7 (kinase-regulated stress-responsive transcription factor)
- SLN1 (Sln1p)
- SNF2 (SWI/SNF catalytic subunit)
- SNF5 (Snf5p)
- SPT6 (chromatin-remodeling histone chaperone)
- SRR1 (Srr1p)
- SRV2 (adenylate cyclase-binding protein)
- SSK1 (mitogen-activated protein kinase kinase kinase)
- STP1 (Stp1p)
- STP2 (Stp2p)
- SWI1 (Swi1p)
- TAC1 (Tac1p)
- TEA1 (Tea1p)
- TEC1 (transcription factor TEC1)
- TPK2 (cAMP-dependent protein kinase catalytic subunit)
- TSA1 (thioredoxin peroxidase)
- UME6 (Zn(II)2Cys6 transcription factor UME6)
- VPS11 (tethering complex subunit)
- WOR1 (transcription factor WOR1)
- ZCF10 (Zcf10p)
- ZCF27 (Zcf27p)
- ZCF29 (Zcf29p)
- ZCF3 (Zcf3p)
- ZCF30 (Zcf30p)
- ZCF31 (Zcf31p)
- ZCF5 (Zcf5p)
- ZCF7 (Zcf7p)

GO term: positive regulation of filamentous growth
Any process that increases the frequency, rate or extent of the process in which a multicellular organism or a group of unicellular organisms grow in a threadlike, filamentous shape.
Identifier: GO:0090033
Parent terms: is a regulation of filamentous growth; is a positive regulation of growth
Regulates: positively regulates filamentous growth
Child terms with annotated genes: positive regulation of filamentous growth of a population of unicellular organisms (97)
